Lymphoblastoid BTO:0000773 X126.126 HM69.GM12878
Homo sapiens, Enrichr library ProteomicsDB 2020

Set type: proteins with high abundance in a cell line or tissue by mass spectrometry
Resource: https://www.proteomicsdb.org/

Genes (145):
- ABI3 (ABI family member 3)
- ADA (adenosine deaminase)
- ADAR (adenosine deaminase RNA specific)
- ADAT1 (adenosine deaminase tRNA specific 1)
- AFF1 (ALF transcription elongation factor 1)
- AHDC1 (AT-hook DNA binding motif containing 1)
- ARHGAP15 (Rho GTPase activating protein 15)
- ARHGAP39 (Rho GTPase activating protein 39)
- ASMTL (acetylserotonin O-methyltransferase like)
- BARD1 (BRCA1 associated RING domain 1)
- BCL7A (BAF chromatin remodeling complex subunit BCL7A)
- BCOR (BCL6 corepressor)
- BIN3 (bridging integrator 3)
- BLK (BLK proto-oncogene, Src family tyrosine kinase)
- CAAP1 (caspase activity and apoptosis inhibitor 1)
- CASZ1 (castor zinc finger 1)
- CBFA2T2 (CBFA2/RUNX1 partner transcriptional co-repressor 2)
- CELF2 (CUGBP Elav-like family member 2)
- CFDP1 (chromatin remodeling protein CFDP1)
- CHCHD5 (coiled-coil-helix-coiled-coil-helix domain containing 5)
- CHCHD7 (coiled-coil-helix-coiled-coil-helix domain containing 7)
- CHMP1A (charged multivesicular body protein 1A)
- CIAPIN1 (cytokine induced apoptosis inhibitor 1)
- CIBAR2 (CBY1 interacting BAR domain containing 2)
- COX14 (cytochrome c oxidase assembly factor COX14)
- COX7C (cytochrome c oxidase subunit 7C)
- CSPP1 (centrosome and spindle pole associated protein 1)
- CTSZ (cathepsin Z)
- CUEDC2 (CUE domain containing 2)
- DERA (deoxyribose-phosphate aldolase)
- EIF1AY (eukaryotic translation initiation factor 1A Y-linked)
- ELAC2 (elaC ribonuclease Z 2)
- ENSA (endosulfine alpha)
- ENTPD1 (ectonucleoside triphosphate diphosphohydrolase 1)
- EPC1 (enhancer of polycomb 1)
- ERI3 (ERI1 exoribonuclease family member 3)
- EVI5 (ecotropic viral integration site 5)
- EXOSC8 (exosome component 8)
- FAAH2 (fatty acid amide hydrolase 2)
- FAAP100 (FA core complex associated protein 100)
- FBXO11 (F-box protein 11)
- FCER1G (Fc epsilon receptor Ig)
- FCER2 (Fc epsilon receptor II)
- FGR (FGR proto-oncogene, Src family tyrosine kinase)
- FNBP1 (formin binding protein 1)
- GATAD2B (GATA zinc finger domain containing 2B)
- GATC (glutamyl-tRNA amidotransferase subunit C)
- GEMIN8 (gem nuclear organelle associated protein 8)
- GHITM (growth hormone inducible transmembrane protein)
- GLE1 (GLE1 RNA export mediator)
- GORASP2 (golgi reassembly stacking protein 2)
- GSTM1 (glutathione S-transferase mu 1)
- GTF2IRD1 (GTF2I repeat domain containing 1)
- HADH (hydroxyacyl-CoA dehydrogenase)
- HMGXB4 (HMG-box containing 4)
- HVCN1 (hydrogen voltage gated channel 1)
- IFI16 (interferon gamma inducible protein 16)
- IFI30 (IFI30 lysosomal thiol reductase)
- IFIT2 (interferon induced protein with tetratricopeptide repeats 2)
- IFNGR1 (interferon gamma receptor 1)
- INTS8 (integrator complex subunit 8)
- INTS9 (integrator complex subunit 9)
- ITGB8 (integrin subunit beta 8)
- KDM6A (lysine demethylase 6A)
- LARP6 (La ribonucleoprotein 6, translational regulator)
- LATS1 (large tumor suppressor kinase 1)
- LGMN (legumain)
- LMTK2 (lemur tail kinase 2)
- LPXN (leupaxin)
- LSM2 (LSM2 homolog, U6 small nuclear RNA and mRNA degradation associated)
- LYST (lysosomal trafficking regulator)
- MANSC1 (MANSC domain containing 1)
- MBNL1 (muscleblind like splicing regulator 1)
- MEF2C (myocyte enhancer factor 2C)
- MPHOSPH6 (M-phase phosphoprotein 6)
- NCKAP1L (NCK associated protein 1 like)
- NDEL1 (nudE neurodevelopment protein 1 like 1)
- NDUFC1 (NADH:ubiquinone oxidoreductase subunit C1)
- NMT1 (N-myristoyltransferase 1)
- OCC1
- OSBPL9 (oxysterol binding protein like 9)
- PDCD4 (programmed cell death 4)
- PDHA1 (pyruvate dehydrogenase E1 subunit alpha 1)
- PDLIM1 (PDZ and LIM domain 1)
- PHF12 (PHD finger protein 12)
- PHF21A (PHD finger protein 21A)
- PLXNA2 (plexin A2)
- POLI (DNA polymerase iota)
- PPIE (peptidylprolyl isomerase E)
- PPP1R9B (protein phosphatase 1 regulatory subunit 9B)
- PTPN6 (protein tyrosine phosphatase non-receptor type 6)
- RAD1 (RAD1 checkpoint DNA exonuclease)
- RAD23A (RAD23 nucleotide excision repair protein A)
- RAI1 (retinoic acid induced 1)
- RALGAPA2 (Ral GTPase activating protein catalytic subunit alpha 2)
- REST (RE1 silencing transcription factor)
- RGL2 (ral guanine nucleotide dissociation stimulator like 2)
- RNF113A (ring finger protein 113A)
- SAFB2 (scaffold attachment factor B2)
- SAMSN1 (SAM domain, SH3 domain and nuclear localization signals 1)
- SEC61B (SEC61 translocon subunit beta)
- SENP6 (SUMO specific peptidase 6)
- SF1 (splicing factor 1)
- SIK2 (salt inducible kinase 2)
- SLC25A46 (solute carrier family 25 member 46)
- SLC38A1 (solute carrier family 38 member 1)
- SNRPC (small nuclear ribonucleoprotein polypeptide C)
- SNX14 (sorting nexin 14)
- SRA1 (steroid receptor RNA activator 1)
- SREBF2 (sterol regulatory element binding transcription factor 2)
- STAMBP (STAM binding protein)
- STARD13 (StAR related lipid transfer domain containing 13)
- STARD7 (StAR related lipid transfer domain containing 7)
- SVIP (small VCP interacting protein)
- SWAP70 (switching B cell complex subunit SWAP70)
- TBX3 (T-box transcription factor 3)
- TCEAL3 (transcription elongation factor A like 3)
- THOC3 (THO complex subunit 3)
- TIAL1 (TIA1 cytotoxic granule associated RNA binding protein like 1)
- TIMM17A (translocase of inner mitochondrial membrane 17A)
- TIMM17B (translocase of inner mitochondrial membrane 17B)
- TNFRSF13B (TNF receptor superfamily member 13B)
- TNRC18 (trinucleotide repeat containing 18)
- TNRC6C (trinucleotide repeat containing adaptor 6C)
- TOX4 (TOX high mobility group box family member 4)
- TPCN1 (two pore segment channel 1)
- TRERF1 (transcriptional regulating factor 1)
- TREX1 (three prime repair exonuclease 1)
- TRIAP1 (TP53 regulated inhibitor of apoptosis 1)
- TRIM21 (tripartite motif containing 21)
- TRIM5 (tripartite motif containing 5)
- TSLIG1 (tRNA splicing ligase complex subunit 1)
- TTC21B (tetratricopeptide repeat domain 21B)
- TTC33 (tetratricopeptide repeat domain 33)
- UBE2E3 (ubiquitin conjugating enzyme E2 E3)
- UBE4A (ubiquitination factor E4A)
- UROS (uroporphyrinogen III synthase)
- USP40 (ubiquitin specific peptidase 40)
- UVRAG (UV radiation resistance associated)
- VDAC3 (voltage dependent anion channel 3)
- VGLL4 (vestigial like family member 4)
- WDHD1 (WD repeat and HMG-box DNA binding protein 1)
- WDR75 (WD repeat domain 75)
- ZBTB2 (zinc finger and BTB domain containing 2)
- ZMYND8 (zinc finger MYND-type containing 8)
